# TG(16:0/20:4(8Z,11Z,14Z,17Z)/20:2n6)

Organism: Homo sapiens
Source: Harmonizome dataset HMDB Metabolites of Enzymes
Set type: metabolite
Association: protein-metabolite associations by manual literature curation
Measurement: association by literature curation

Genes (34):
APOA1, APOA4, APOA5, APOB, APOC3, APOE, CD36, CEL, CES1, CETP, CPT1A, CPT1B, CPT2, DGAT1, DGAT2, LIPA, LIPC, LIPE, LIPF, LIPG, LPL, MGLL, MOGAT1, MOGAT2, MOGAT3,
MTTP, P4HB, PLB1, PNLIP, PNLIPRP1, PNLIPRP2, PNPLA3, PNPLA4, SLC27A1

Link: http://www.hmdb.ca/metabolites/HMDB44544
